Organism: Homo sapiens
Source: Harmonizome dataset GO Cellular Component Annotations 2015
Set type: cellular component

Genes (55):
AMBRA1, ARL6, ATG14, ATG16L1, ATG5, ATG7, BBS1, BBS7, CCDC39, CCSAP, CFAP221, CFAP46, CFAP74, CYS1, DNAAF1, DNAAF19, DNAH5, DNAH9, DNAI2, DNALI1, DRC1, DYNC2H1, DYNC2I2, DYNC2LI1, DYNLT4,
EFHC1, GABARAP, GNAT3, IFT140, IFT172, IFT54, INPP5E, KIF17, KIFAP3, MAP1LC3B, MAPT, MNS1, ODAD2, ODAD3, PIK3C3, PIK3R4, RP1, RPGRIP1, RPGRIP1L, RSPH4A, RSPH9, SEPTIN7, SPAG16, SPAG6, SPATA7,
SPEF1, TTLL3, TULP3, WDPCP, WDR35

Gene list: axoneme
The bundle of microtubules and associated proteins that forms the core of cilia (also called flagella) in eukaryotic cells and is responsible for their movements. (Gene Ontology, GO_0005930)
Link: http://amigo.geneontology.org/amigo/term/GO:0005930
